# Anterior cingulate area, dorsal part, layer 2/3

Organism: Mus musculus (genes given as human orthologs)
Source: Harmonizome dataset Allen Brain Atlas Adult Mouse Brain Tissue Gene Expression Profiles
Set type: tissue
Association: gene-tissue associations by differential expression of gene across tissues
Measurement: gene expression by in situ hybridization

High expression (878):
PPME1, ATP6V0C, SHISA5, B3GNT1, LACTB2, NLRC3, PRDM15, NCKAP1, ATP8A1, CASP16P, CYB5R4, SPTAN1, TIMM13, EID1, PLPP7, GNL1, CTDP1, EMC2, NLGN1, SYNGR1, CTTNBP2NL, SMYD3, IKZF3, LDLRAD4, CD72,
GFRA2, CREG2, BAK1, RDM1, ARFGAP2, FRY, EPOR, MAPK8IP3, DHX16, LSM11, TNFRSF11A, NEU1, ADCY2, HSPBP1, MYO18A, H2AC15, INTS15, MTHFS, RPE, BLVRB, CDK2AP2, SPOCK1, ABI1, OR4E2, FAM234B,
DDX6, HEPHL1, CSRNP3, HYCC2, SEC11A, MKRN3, MDM4, KIF21B, WFDC8, PACS1, COG3, ADAM15, RAB20, FHOD3, SPRED3, WDR48, RCN3, VPS33A, MLF2, DECR2, NAPA, SLU7, DDX3Y, YEATS4, ABCB6,
RALGAPB, ATL1, TNNC1, ARPC3, CCDC125, COPS7A, NOS3, CAMK1G, NUDT18, NT5C, ATP6V0E2, PHF5A, SLC3A2, RPAP3, KRT6B, PIWIL2, GNL2, NCBP2, EIF2S2, KLHDC1, MRPL48, PKN1, CD2AP, PJA1, TEX30,
WIPI2, CAPN5, B3GALT1, PIK3C2G, LDB2, ST3GAL5, IFRD1, TBK1, HK1, TRIM32, DDIT3, ZAN, ADRA2C, CFP, UBE2D3, KCNN4, HKDC1, MYH10, PCNX2, HEG1, REG1A, TFAM, OGFOD2, R3HDM4, ARC,
JPT1, SGTB, CSTF2T, CKB, PSD4, TOR2A, OSBPL2, EVC, PI4KA, RTL6, TUBGCP2, DYM, NOL4, HIGD1C, ST6GAL2, KIAA1549L, POLR2D, TIMMDC1, CASC3, EVI5, SMURF2, SERINC1, CD3G, PMPCA, ABRACL,
COX18, ROCK2, GRK6, MXD1, TMED9, NXT1, MIB1, NLN, DKKL1, MMP7, NDST3, OTUD4, PKD2L2, FARP1, ARHGAP32, TTC28, CXCL17, FBXO11, QTGAL, WDR37, SHBG, OBP2B, RAPGEF5, CCDC124, CSNK2A2,
C18orf32, ZMYND15, ARL16, FBXL14, C1orf52, EIF2S1, BOD1, KAT2A, CCDC154, DAND5, MTARC2, TMEM121, ING2, CHD1, MARCHF9, ETFBKMT, KNOP1, CDC26, CRKL, OR5I1, SUSD4, PSMB10, CHIT1, SPG7, GPAT4,
TRUB2, RPS19BP1, SNRNP48, DUSP14, WBP11, FRMPD4, SLC23A1, VPS4B, OSTM1, SCAMP5, SLC61A1, CLCN2, MYSM1, TPD52, ADAP1, VCF1, SERPINA12, MFAP5, DNASE1L2, MEGF9, LIPF, FUBP3, RACK1, SEPTIN9, GIT1,
MRAS, BECN1, IPO5, PDCD2L, HDAC9, CFAP299, WDR62, CDK13, MGA, PTGER3, TM4SF5, PDAP1, HSPH1, SEC61A2, PAK1IP1, DMXL2, CHCHD2, HECW2, SPRED2, DYNLL1, CTU1, SLC30A8, AFG2A, MYL2, DHX36,
LRRC41, RBM15, HCFC2, MZF1, SERINC4, IDS, MTMR12, LEO1, CPSF1, UBTD2, LASP1, CLEC1A, BSDC1, ATOH8, PCDHA6, KIFBP, NAA30, YIPF1, CSDE1, CSMD1, SYF2, FXYD7, SLC26A3, DUSP7, NDUFC2,
XDH, IER5L, ZNF365, HPGD, DTX2, PTDSS1, SERPINF2, SMARCA4, RTN4IP1, CARNMT1, KRT12, ADAM20, GTPBP4, VPS45, NIPA2, THAP7, TMEM127, SLC39A10, RBPJ, ZNF43, FCER1A, LDHA, COPZ1, KCNH7, ANKRD33B,
CHD1L, RBM45, AOC3, FAM216A, IGFN1, PM20D2, MED25, LTK, RLN1, FABP3, KLHL27, FBXW7, CNGA1, FAM131B, PMEPA1, ALG1, RAB39B, ADRA1D, HTATIP2, RNF114, UBR3, SCHIP1, ZNF143, SEC61A1, MIA3,
LSR, USH2A, NIPSNAP1, WEE1, LY9, FOXC1, TLE2, FOXD4, VHL, MORC1, BTN2A2, JRKL, DYNC1H1, SUSD2, BTBD10, RIIAD1, CGGBP1, SMPDL3B, ZNF292, ANKRD27, DHX9, ANGPT4, KPNA4, UQCR11, RTN4RL2,
SRM, CCNJ, ZNF775, DDX46, HIVEP1, RIMBP2, LZTR1, SNX10, RAB6B, CCDC185, ZGPAT, DOHH, TES, SUSD5, UTP25, BAP1, ASB1, WDR83, GOPC, MMD, METTL1, TRAPPC11, ENOPH1, DIS3L2, ANKRD39,
NECAP2, STX7, TTC38, MLLT11, PSMB4, KCNT2, TSLIG3B, ANGEL1, C11orf68, OR2AG1, RNF41, WDR82, TRAK2, MESP1, SF3B1, GOLM2, SPATA31G1, PDPK1, NRN1, ST8SIA3, MMRN1, RNF144A, FUT4, SRPX, PSMC3IP,
BHLHE40, EDC4, TMEM74, LOC728637, ADIPOQ, ARPP19, UMODL1, PGM2L1, RPS6KA3, PSMB5, MPZL3, WDR47, TCTN2, MRPL40, MAPK8, SLC30A10, MED13L, GALC, TMEM240, DCTN3, MAPK11, SHOC1, KLHL18, LOC101929327, ROCK1,
GUCY2D, PNMA2, MYLK3, CDK10, GPR19, OAZ1, CCDC28A, MRPS34, BORCS7, IGSF9B, C12orf57, SS18, MAP3K10, POP7, MAF1, PAPOLB, KCNG2, SH3YL1, ZNF469, DNM2, MCAT, DXO, FAM117B, CDK2, DCAF5,
CSN2, DMAC1, MAN1A2, GPR26, CHTF8, TRIM21, TMEM45A, RELCH, RMP64, TESK1, RMC1, XPNPEP1, PPRC1, PIKFYVE, PTPN14, GPATCH2L, CLEC18B, DTX4, CSPG5, DYRK2, SPRED1, HEY1, FGFR1OP2, PALMD, ARL14,
EXD2, SGSM2, TRIB1, SLC22A25, ATP6V0D1, PTER, FGF17, TOM1L1, SH3GLB2, YPEL1, SLC12A6, TBXA2R, PLCB1, PSME4, GUCY1B1, DARS2, CDH11, GNB1, LACC1, UBE2B, KCNK15, GOLGA2, RNF8, ECHDC2, VAPA,
SORCS1, RILPL2, CYYR1, CCAR2, OR51I2, FAM220A, LRRC73, ITPA, HERC3, FER, MORF4L2, ELP1, SH3RF1, USP34, ZC3H11D, GATA1, FLRT1, KLHL31, MICAL2, QRICH1, LAMC2, SIRPB1, CBX6, SLC39A1, EP300,
RAPH1, SLC27A5, RGS9BP, FTH1, GIPC1, TUBGCP6, DUSP6, MTMR6, PDGFB, TOPORS, FHL2, MIS12, SLC66A1, ASAP1, DNAJC14, POLR3H, SLA2, MTA2, MGME1, BRSK2, SMAP1, SAR1A, IGSF8, STK38, POLR2H,
UNC13A, ZPBP, CNOT8, MBOAT2, CFAP77, POP1, CDIPT, MTERF2, RAB33A, ABHD17A, DPP3, S100A6, HDDC2, ZIC4, WIPF2, TPRG1, PTEN, RGS12, ACTN2, NDUFA2, SLC12A5, SMARCA1, TOM1, HAUS2, TCOF1,
PCLO, ACMSD, RIC8A, OR1D2, MARK2, YBX3, EGR1, FGG, KCNB2, CYB5D1, SUB1, CLP1, SPECC1L, PRRG3, VIPR1, FXN, TMOD1, LEP, OXA1L, PODN, ZDHHC24, TMEM63C, ZNF280D, KLF15, CYP24A1,
SREBF2, RIOX1, EPHB6, ARNT2, NOS2, NDUFAF3, MAP2K1, ADIPOR1, SSU72, PROM2, CEBPE, KCNG3, GSPT2, INTS10, ZNF436, SLC25A14, TRMT1, SSBP3, FBXL17, ATP1A1, MBIP, DNMT3L, BRK1, SCN2A, PLEKHM3,
ARHGAP1, HACE1, HERC6, SLC16A3, SMPD4, CXorf66, MRGPRX4, CENPK, NME1, CACNB4, NEUROG2, NPC1L1, EXOC5, CYRIB, CIP2A, DENND4C, UGT1A1, EPOP, TAGAP, GATAD2B, IBSP, NCAN, ADGRF1, CEP89, GML,
UXS1, BBS1, IL1RN, PSMA5, RBM41, PDZRN3, LIN7B, OTOP2, SIRT7, JMJD1C, ATP9A, C8orf74, EIF4A1, LRRC71, UBE2D1, CSNK1G1, CYC1, LMX1A, KBTBD12, AGTPBP1, KCNH3, ZDHHC8, TINAG, CYP2C9, ZNF281,
ANG, ANKS6, POLR1C, NPTX2, LY6D, ATF6, UGCG, LRCOL1, LGALSL, DLGAP2, ABHD14A, KHDRBS1, BRME1, NOP58, HAUS1, TSHR, CPNE8, PYCR2, NUP188, ARHGEF25, FRRS1L, RPRD1A, SUN1, SNX25, EXT2,
MATR3, TSNAX, SIDT1, NIT1, CDK11A, SSB, PRDM6, MIDN, PDCD6, GUCD1, EQTN, SLC25A30, HNRNPU, RAD50, CRYBG1, AFAP1L1, ARHGAP39, NUBP2, USP14, PAK6, SNAP29, IL2RA, MED14, CYB5A, NET1,
TFR2, CIPC, GCFC2, MORN4, SNRPD3, AQP8, SAFB, SCYL3, GK5, KIF11, GLG1, RUMY1, UBL4B, AP4E1, TAOK2, CREBBP, DNAJB14, AMZ2, EDEM2, VSIG10, DPPA2, DGUOK, ABR, STARD8, UBQLN4,
PKD1L2, CLBA1, STRN3, BYSL, PSMD13, CDH10, NSG2, KBTBD7, RGS4, HDGFL2, LYRM2, WDR45, AP3M2, CUZD1, ZFP2, MRPS18C, GRB2, BRD10, GRM6, SNRPA1, C4orf46, GMEB2, IRF2BPL, SPIN4, STRAP,
ACAP3, OIP5, SSUH2, TTC19, KISS1R, METRNL, NCALD, SYT16, CORT, PPM1K, DCP1B, KLHL34, DDIAS, CIB3, TNIK, OPLAH, RANBP9, HGF, PRICKLE2, TSPAN7, RTRAF, HAL, RAB2A, RWDD3, MYO9A,
GPR179, SATB2, XTBD1, INTU, TRIM11, DCSTAMP, MAN1C1, AP4S1, LIN37, TTPAL, ADGRL1, SOX15, WHR1, KAT7, HUS1B, KDM4D, TNFRSF13C, RNF169, DPP8, UQCC6, ROS1, PLEK, PKNOX2, F13B, BRD1,
PGK1, SULF2, ATP6V0A2, EEPD1, PURG, KRIT1, MAGI2, PACSIN3, TMEM42, KLHL20, PEX26, KCNV1, MAPK4, SYTL2, ZBTB42, CABP5, DIAPH3, SH2D6, NLGN3, CA11, NXPH2, BRAP, RBM18, C15orf40, ELP5,
CPOX, UBE2O, DACT2, FBXO25, LZTFL1, GPR158, PRAG1, TLNRD1, PIR, DDX28, CCDC92, PAMR1, ADGRL3, KRTAP15-1, GOLPH3L, CTLA4, LINGO1, SLC15A4, GRM3, ATF7IP2, C11orf87, RTN1, PGGT1B, KCNB1, LDB1,
PAX7, MARK1, TRIM31

Low expression (703):
PRR5L, RGS3, TSPAN9, BTN1A1, SCARA5, PRR32, DBI, PLTP, TMPRSS15, TPP1, C5, GPR84, NUDT21, BTLA, RETN, FKBP14, HNF1A, BAZ2B, B3GNT4, STARD9, LRRC1, FBLN1, CCNA1, LRCH4, KLRD1,
NRSN2, AGA, DRD2, ARHGAP22, HEXD, GCKR, CIDEC, KNL1, LHX4, ESYT3, HIF1A, DTX3, ARHGAP24, PDZK1IP1, MCM5, BMP2K, WDSUB1, CARNS1, METTL22, SDC4, LMBR1L, ITGA6, EGF, NDUFB7, FZD10,
FGL2, RPL35A, CA7, LYRM9, KCNJ16, USP54, NAALAD2, ING4, HEPACAM, ATP5PF, EML6, G3BP1, DACH1, CD3E, ADAMTS4, PKP1, H2BC10, CA1, AMER1, MED31, SARNP, NAAA, AGPAT2, CAPS2, MRRF,
PCTP, PAPOLA, MARF1, YIPF7, FCRL1, SLC22A8, RTEL1, FASTKD4, ITGB4, SLC36A4, C3, ZNF606, GNAT1, CALML4, SERPINH1, PEG3, SASH1, ID4, MYH7, SYNDIG1L, PRLR, EIF4G2, PDE6D, COMMD5, SEMA3B,
LAMP1, DLX3, RPS27A, CDKN2D, CLRN3, NCK1, S100G, TXK, PRRX1, TSSK1B, ODF4, TRIB3, KIFC1, UBLCP1, ZHX1, NTF3, AXL, RNASE4, NDUFV3, TRIM71, CPA6, PHKB, IGF2BP2, PKD2, GJC3,
TIMM50, DOCK10, ARFIP1, ZNF423, DTX3L, KCTD5, TRIM24, RIBC1, CROT, SOX10, RBMX2, RNF207, CA14, BBS10, DDX5, ACSL6, PARVG, LIME1, RNF208, TEAD2, RAB30, COX6B2, CD300LF, AGRP, C9orf43,
SPINK5, B4GALT4, SLC45A3, SOX14, SPMIP9, IL21, MAGED1, BCL2L12, LAMA1, PCDHB16, PEG10, CDH17, EIF2AK4, SLAIN1, SNED1, TIMP4, MYBBP1A, DNAH7, LATS2, SLC25A12, SLC34A2, HOXC11, NOD2, TMEM204, ARMH1,
CPSF3, CNPY1, SRMS, COX10, IRAK1, EPB41L3, METAP1D, LIM2, CLIC6, MRGPRF, PTGR2, RAB3GAP2, TBC1D12, SLC26A6, SEMA6A, VDR, TMEM125, OR51A7, CLDN10, LMO1, PTAFR, CLVS2, ESYT1, KCNA7, SEMA3F,
RASSF9, LNPEP, GSTA3, NACA, C1orf162, TRAPPC6B, LRSAM1, P2RY2, MEX3A, ZNF449, CD274, TMEM207, SLC6A9, TTC12, ZC3H8, GLOD4, SCYL1, BAIAP2L1, C4orf51, TMEM205, PLCD4, FAAP100, DPF3, FAM120B, NCS1,
OR4D5, DENND1B, FGFR3, CARHSP1, DNALI1, CDC16, RNF170, ABHD14B, PLP1, BFSP2, PHF10, KRTAP13-2, SLC25A3, RANBP10, ASPH, ZNF777, CRISP2, CDH26, RPS27L, GPRC5B, RPS13, REC8, OTOR, DCDC2, SLC4A4,
SHMT2, TMEM63A, AAMDC, IFT52, ARMH4, TRIM59, MICU2, TPRG1L, ACSBG1, CD209, NXPH4, INPP5F, ATP2C1, DPYSL4, PLA2G7, PROKR2, F2R, CHRM2, ACOT8, TNS1, RPL37, CCPG1, TEKT4, TMEM101, NID1,
PYCR3, TUBB4A, GLIS3, PDE9A, CMTM7, FAM110C, FN1, UBE2L3, SELENOP, ADAMTS1, ADAMTS14, PCBD1, THSD7B, SHKBP1, TTC23L, QKI, IFNGR2, SDF2, TMC1, GDPD2, TACR3, LCK, CAND1, MBTD1, TMCO4,
MAPKAP1, SLC12A4, GPHN, GABRP, FAM47A, HOOK3, RGS10, CHD4, PADI6, SLC35E4, TMPRSS11D, TTLL6, PGD, CHRNB2, FOXJ3, TH, NCOA4, SPON2, FOXR2, WDR18, LARP1, VCP, OXT, NECTIN4, DNM3,
CREB5, MYH11, RBMS3, ATP2B3, DND1, PWWP3B, KANSL3, MTSS2, BST1, ICOS, UFL1, LRWD1, WNT4, RHOG, GLUL, ZFP92, ODAD4, GATM, FEZ1, IGFBPL1, RCC2, CFAP43, BBS2, SPATA19, NRL,
FGB, RCBTB2, OLIG2, EXOSC3, P2RY13, DPM3, SERINC5, ZBTB20, MRPL58, WBP2NL, FGFRL1, TPT1, POMC, CD248, IKZF1, MTUS1, POU2AF2, ABCD4, ELAPOR2, EPS15L1, ABHD3, PARP16, P2RX5, GCGR, ADCY4,
SEMA6D, LIG1, RPN2, FAM149B1, SLC19A1, ZNF383, OLIG1, TSPAN4, MIP, UBIAD1, KIF2A, PCOLCE2, NEK2, STAT1, POP4, SAXO6, PHLDB1, PACS2, RNF185, FA2H, NRF1, AQP9, ZNF471, NR4A2, DENND5A,
ATP13A5, DMRT3, NIPSNAP3A, TRAPPC3L, CANT1, TTLL3, APP, ERLIN2, CNMD, GARIN1B, ARV1, PTPRB, CACHD1, NXPE2, NFIA, NGDN, NGFR, RHBDF2, IL13RA2, PHKG1, IL20RB, MNS1, TMOD4, FNBP1, CCDC34,
EAF2, SPON1, TNFRSF17, GOLGA4, FAM178B, ELK3, ADAMTS5, DMAP1, GJA3, MYH14, CADM3, VPS37B, SLC9A7, CBX4, ITLN1, PDE6H, MARCHF2, UPP2, AAAS, ERP27, GNG5, TNFAIP8, KRT8, CD109, ALDH5A1,
SEMA4D, DNAJC3, RAD21, TMEM107, RPS24, CACNG5, CDKN1B, CALB2, MYO1D, NHERF2, GREB1, PLEKHA8, GNB2, PXN, AFP, GHRHR, BCKDHB, NAPB, LTBP3, RBM38, CMTM5, QDPR, CD226, ALS2CL, STEAP4,
DEPP1, SIAH3, ZCWPW2, DLL1, ENPP1, WSCD1, PLEKHG3, VWA1, PPOX, SLFNL1, UCKL1, SPTLC2, KCNA10, ZMPSTE24, NDUFV2, CPA1, GLTP, ZBTB48, BHMT2, CIAO1, BCL6, HMG20B, RNF130, PIEZO2, REEP3,
LOC100652824, CENPF, FAM199X, DRAP1, ELOF1, ST6GALNAC4, TNFRSF21, HMCN1, DYDC1, LIN28A, CYP2J2, ANKH, AP2M1, CLDN11, MCRIP2, RELB, PLAT, DNAI7, CA2, SLC35H1, TNRC6A, SLC17A2, NDRG1, TMEM50B, FMO5,
CNR2, CUL7, BANF2, HOPX, ALKBH5, ARMH3, SPRY1, IGF2BP3, MRPS12, PRPF4, UBE2R2, RDX, YIPF6, PAQR4, NEUROD1, BLCAP, AIFM2, SLC5A6, TMEM150B, RNPC3, SLC25A33, SLC25A24, DNAJC15, PRELP, IPO4,
RNF139, ZFX, DDX31, AGAP3, ZYX, TEX47, MACROD1, BCAN, CYP27A1, POC5, ALG14, HYAL3, TFB1M, SLC22A6, LRRC49, MAP2, CSRNP1, GAB1, IFT70A, C8orf33, GSTO1, PRCC, ENKD1, IL17RC, LGALS8,
PRRC2C, NDUFB10, CD81, GMPS, POLA1, STAT5B, FRMD4B, ARID1A, PFDN2, SLC6A16, PSKH1, SLC12A8, GAS6, NUP155, MBOAT1, KBTBD11, CCDC8, NR1H3, COMMD8, MBP, TMEM11, VN1R4, UBE2F, IGF2BP1, ALDOA,
POU2AF1, CYP1A2, SLC44A1, JADE1, DPF2, OPRM1, TSPAN2, RFX4, TRPC4AP, ENDOG, VTA1, JAML, POU5F1, FTCD, FLT3LG, TULP4, SLC22A15, HHATL, CHDH, PAFAH2, ASCC3, CCNT2, INPP4B, SLC35D2, KCNJ10,
MALSU1, GNAS, MEP1B, NFKBIE, SERPINB1, ABAT, ELAVL3, RAB19, BEND6, SLC29A3, ELOVL5, UBTF, VAC14, TERB1, UNC5B, C9orf50, ALOX5AP, STAC2, KANK4, CSRP1, NNAT, PRKCSH, LRIG3, MAP2K6, UCP3,
IQSEC3, CRYAB, C3orf38, DLX5, KIF5B, UGDH, IFNG, CISD3, CDC42EP1, TSG101, SLC2A1, SFXN1, PABPC4, GNGT2, SLC35A3, CCDC157, STIM1, OSBPL9, PLA2G12A, TEKT1, PALLD, SIGMAR1, RPAP2, CP, DDX17,
ACTA1, INTS1, FGFR1, APOA1, NKAIN4, PTPN21, CAMK2G, A1CF, KIZ, PELO, GPN3, FGD3, LUM, PLIN2, PLPP5, PSAP, MCEMP1, KITLG, EPHA1, PHACTR2, LCA5L, GDPD5, PYCR1, ZP3, USP24,
NPHS2, ZNF454, BCAS1
